PD093178
Homo sapiens, Probes & Drugs

Targets (4):
- GABRA3 (gamma-aminobutyric acid type A receptor subunit alpha3): cellular pActivity 7.91
- GABRG2 (gamma-aminobutyric acid type A receptor subunit gamma2): cellular pActivity 7.88
- GABRB2 (gamma-aminobutyric acid type A receptor subunit beta2): cellular pActivity 7.88
- GABRA1 (gamma-aminobutyric acid type A receptor subunit alpha1): cellular pActivity 7.88
